GO term: U2-type post-mRNA release spliceosomal complex
Species: Caenorhabditis elegans
Database: Gene Ontology annotations
Description: A spliceosomal complex that is formed following the release of the spliced product from the post-spliceosomal complex and contains the excised intron and the U2, U5 and U6 snRNPs.
Identifier: GO:0071008
Synonyms: major post-mRNA release spliceosomal complex; U2/U5/U6 snRNP complex; U2/U5/U6 tri-snRNP complex
Parent terms: is a U2-type spliceosomal complex; is a post-mRNA release spliceosomal complex
Aspect: cellular component
Evidence codes: IBA biological aspect of ancestor; IEA electronic annotation

Genes annotated directly (2):
- mog-7 (GCF C-terminal domain-containing protein): part of, IEA
- stip-1 (Septin and tuftelin-interacting protein 1 homolog;Tuftelin interacting protein N-terminal domain-containing protein): part of, IBA
